# alkaloid catabolic process

Organism: Mus musculus
Source: Gene Ontology annotations
Aspect: biological process
Evidence codes: ISO sequence orthology

The chemical reactions and pathways resulting in the breakdown of alkaloids, nitrogen containing natural products not otherwise classified as peptides, nonprotein amino acids, amines, cyanogenic glycosides, glucosinolates, cofactors, phytohormones or primary metabolites (such as purine or pyrimidine bases).

Genes annotated directly: involved in, ISO (4):
Cyp3a44, Cyp3a41a, Cyp3a16, Cyp3a11

Further genes annotated to more specific terms (7):
- Ces2g (carboxylesterase 2G)
- Ces2h (carboxylesterase 2H)
- Ces2e (carboxylesterase 2E)
- Ces2f (carboxylesterase 2F)
- Ces2a (carboxylesterase 2A)
- Ces2b (carboxyesterase 2B)
- Ces2c (carboxylesterase 2C)

Identifier: GO:0009822
Synonyms: alkaloid breakdown; alkaloid catabolism; alkaloid degradation
Parent terms: is a catabolic process; is a alkaloid metabolic process
Child terms with annotated genes: cocaine catabolic process (7); isoquinoline alkaloid catabolic process (7)
